procollagen-proline 3-dioxygenase activity
Rattus norvegicus, Gene Ontology annotations

Catalysis of the reaction: procollagen L-proline + 2-oxoglutarate + O2 = procollagen trans-3-hydroxy-L-proline + succinate + CO2.

Identifier: GO:0019797
Parent terms: is a procollagen-proline dioxygenase activity; is a peptidyl-proline 3-dioxygenase activity
Aspect: molecular function
Evidence codes: IBA biological aspect of ancestor; IDA direct assay; IEA electronic annotation; ISO sequence orthology; ISS sequence or structural similarity

Genes annotated directly (4):
- P3h3 (prolyl 3-hydroxylase 3): enables, IEA
- P3h2 (prolyl 3-hydroxylase 2): enables, IDA PMID:21757687; IEA; ISS; IBA; 1 more
- P3h1 (prolyl 3-hydroxylase 1): enables, IEA; IBA; ISO
- Gpr162 (G protein-coupled receptor 162): enables, IBA
